Transcription factor: ZNF433 (zinc finger protein 433)
Species: Homo sapiens
Database: DoRothEA, low-confidence levels D and E
Confidence scale: A (highest, curated) to E (lowest, predicted from motifs or co-expression)

Confidence E, positive mode of regulation (44):
ADNP2, APTX, ARMCX5, BBS4, C6orf163, CCDC148, CEP70, COQ4, DIS3L2, FAHD2B, FAM218A, GPATCH1, GPATCH2, GPCPD1, H3-3B, HMGB2, HMGN1, HMGN2, HSPA4L, HYAL1, MAP3K13, MAPK1IP1L, MIPOL1, OGA, RAPGEF6,
SLC16A14, SLC25A16, SPATA6, THUMPD2, UBA5, ZNF268, ZNF44, ZNF440, ZNF441, ZNF442, ZNF525, ZNF563, ZNF57, ZNF627, ZNF700, ZNF763, ZNF766, ZNF844, ZNF875
